# NOTCH2 Activation And Transmission Of Signal To Nucleus R-HSA-2979096

Organism: Homo sapiens
Source: Enrichr library Reactome 2022
Set type: genes taking part in a curated pathway
Resource: https://reactome.org/download-data

Genes (21):
APH1A DLL1 JAG1 PSEN1 APH1B DLL4 PSENEN JAG2 MIB2 RPS27A CNTN1 NCSTN MIB1 UBC NEURL1B NEURL1 UBA52 ADAM10 NOTCH2 UBB PSEN2
